Gene list: TG(22:5(4Z,7Z,10Z,13Z,16Z)/16:0/22:5(7Z,10Z,13Z,16Z,19Z))
Species: Homo sapiens
Database: Harmonizome dataset HMDB Metabolites of Enzymes
Link: http://www.hmdb.ca/metabolites/HMDB54930
Set type: metabolite
Association: protein-metabolite associations by manual literature curation
Measurement: association by literature curation

Genes (34):
DGAT2, PNLIPRP2, MOGAT3, LPL, CES1, LIPC, APOC3, PNLIPRP1, APOA1, CPT1A, DGAT1, LIPF, PNLIP, APOA5, CD36, MGLL, APOE, MOGAT1, APOB, PNPLA4, CETP, MOGAT2, APOA4, MTTP, LIPA,
LIPE, P4HB, SLC27A1, CEL, CPT2, PLB1, CPT1B, PNPLA3, LIPG
